Organism: Xenopus laevis
Source: Gene Ontology annotations
Aspect: biological process
Evidence codes: IEA electronic annotation; ISS sequence or structural similarity

Genes annotated directly (2):
- otud4.S (OTU deubiquitinase 4 S homeolog): acts upstream of or within, IEA
- lgr4.S (leucine-rich repeat containing G protein-coupled receptor 4 S homeolog): acts upstream of or within, ISS

Further genes annotated to more specific terms (2):
sarm1.L, sarm1.S

GO term: negative regulation of toll-like receptor signaling pathway
Any process that stops, prevents, or reduces the frequency, rate, or extent of toll-like receptor signaling pathway.
Identifier: GO:0034122
Synonyms: negative regulation of TLR signaling pathway; negative regulation of toll-like receptor signalling pathway
Parent terms: is a negative regulation of immune system process; is a negative regulation of signal transduction; is a regulation of toll-like receptor signaling pathway
Regulates: negatively regulates toll-like receptor signaling pathway
Child terms with annotated genes: negative regulation of MyD88-independent toll-like receptor signaling pathway (2)
